# Btaf1 (B-TFIID TATA-box binding protein associated factor 1)

Organism: Mus musculus
Source: TransmiR v3, ChIP-seq

Level 1: binding at a predicted promoter (169):
mmu-mir-5112, mmu-mir-379, mmu-mir-7656, mmu-mir-135a-2, mmu-mir-8113, mmu-mir-19b-1, mmu-mir-12197, mmu-mir-6339, mmu-mir-7239, mmu-mir-2136, mmu-mir-6409, mmu-mir-1197, mmu-mir-7025, mmu-mir-196b, mmu-mir-1953, mmu-mir-129b, mmu-mir-707, mmu-mir-9b-1, mmu-mir-497b, mmu-mir-3473c, mmu-mir-219a-1, mmu-mir-758, mmu-mir-7214, mmu-mir-6408, mmu-mir-6369,
mmu-mir-6347, mmu-mir-1945, mmu-mir-212, mmu-mir-3065, mmu-mir-1970c, mmu-mir-181a-2, mmu-mir-3098, mmu-mir-124-1, mmu-mir-483, mmu-mir-1271, mmu-mir-7040, mmu-mir-106b, mmu-mir-5136, mmu-mir-701, mmu-mir-137, mmu-mir-3473b, mmu-mir-6546, mmu-mir-378b, mmu-mir-9718, mmu-mir-3471-1, mmu-mir-19a, mmu-mir-1970b, mmu-mir-8109, mmu-mir-5620, mmu-mir-12206,
mmu-mir-101c, mmu-mir-21a, mmu-mir-380, mmu-mir-690, mmu-mir-1900, mmu-mir-199a-2, mmu-mir-6902, mmu-mir-133a-2, mmu-mir-93, mmu-mir-5615-2, mmu-mir-7085, mmu-mir-383, mmu-mir-3969, mmu-mir-6236, mmu-mir-132, mmu-mir-8091, mmu-mir-138-2, mmu-mir-7048, mmu-mir-486a, mmu-mir-1a-1, mmu-mir-12192, mmu-mir-10a, mmu-mir-12179, mmu-mir-762, mmu-mir-329,
mmu-mir-130a, mmu-mir-3089, mmu-mir-5119, mmu-mir-6981, mmu-mir-28b, mmu-mir-25, mmu-mir-3083, mmu-mir-12191, mmu-mir-718, mmu-mir-5627, mmu-mir-12188, mmu-mir-1946b, mmu-mir-12185, mmu-mir-12194, mmu-mir-6352, mmu-mir-1199, mmu-mir-7088, mmu-mir-1895, mmu-mir-3057, mmu-mir-8110, mmu-mir-411, mmu-mir-7213, mmu-mir-17, mmu-mir-203b, mmu-mir-1901,
mmu-mir-92a-1, mmu-mir-8105, mmu-mir-181b-2, mmu-mir-1191b, mmu-mir-6420, mmu-mir-8120, mmu-mir-1231, mmu-mir-128-2, mmu-mir-7216, mmu-mir-20a, mmu-mir-7240, mmu-mir-7011, mmu-mir-330, mmu-mir-615, mmu-mir-124-2, mmu-mir-804, mmu-mir-6995, mmu-mir-12186, mmu-mir-126a, mmu-mir-5104b, mmu-mir-7012, mmu-mir-6906, mmu-mir-12201, mmu-mir-3078, mmu-mir-12203,
mmu-mir-3086, mmu-mir-9b-2, mmu-mir-5129, mmu-mir-3079, mmu-mir-12202, mmu-mir-8111, mmu-mir-12205, mmu-mir-12181, mmu-mir-6359, mmu-mir-342, mmu-mir-12193, mmu-mir-3080, mmu-mir-12180, mmu-mir-5135, mmu-mir-214, mmu-mir-6957, mmu-mir-692-2, mmu-mir-12200, mmu-mir-5126, mmu-mir-107, mmu-mir-3083b, mmu-mir-21c, mmu-mir-219b, mmu-mir-9-2, mmu-mir-18a,
mmu-mir-7235, mmu-mir-3105, mmu-mir-1932, mmu-mir-6980, mmu-mir-6345, mmu-mir-301a, mmu-mir-6402, mmu-mir-9b-3, mmu-mir-6376, mmu-mir-1956, mmu-mir-1903, mmu-mir-299a, mmu-mir-148b, mmu-mir-6929, mmu-mir-204, mmu-mir-5615-1, mmu-mir-323, mmu-mir-3963, mmu-mir-7688

Level 2: binding at a promoter supported by high-throughput data (583):
mmu-mir-1291, mmu-mir-6933, mmu-mir-7682, mmu-mir-1191a, mmu-mir-8114, mmu-mir-669p-2, mmu-mir-1893, mmu-mir-22, mmu-mir-6769b, mmu-mir-6384, mmu-mir-3095, mmu-mir-8100, mmu-mir-6910, mmu-mir-27a, mmu-mir-155, mmu-mir-26a-2, mmu-mir-6917, mmu-mir-1931, mmu-let-7c-2, mmu-mir-1843b, mmu-mir-6908, mmu-mir-466f-2, mmu-mir-466e, mmu-mir-326, mmu-mir-3068,
mmu-mir-6954, mmu-mir-669f, mmu-mir-455, mmu-mir-6405, mmu-mir-6938, mmu-mir-1942, mmu-mir-6930, mmu-mir-3473d, mmu-mir-5122, mmu-mir-6940, mmu-mir-467a-6, mmu-mir-466c-1, mmu-mir-7038, mmu-mir-1247, mmu-mir-7070, mmu-mir-5121, mmu-mir-8101, mmu-mir-7008, mmu-mir-466a, mmu-mir-7118, mmu-mir-669a-1, mmu-mir-879, mmu-mir-704, mmu-mir-466m, mmu-mir-18b,
mmu-mir-30e, mmu-mir-5619, mmu-mir-7659, mmu-mir-8098, mmu-mir-7001, mmu-mir-488, mmu-mir-6907, mmu-mir-7089, mmu-mir-30c-2, mmu-mir-1898, mmu-mir-30a, mmu-mir-34c, mmu-mir-31, mmu-mir-6391, mmu-mir-7077, mmu-mir-26a-1, mmu-mir-3473f, mmu-mir-191, mmu-mir-677, mmu-mir-467c, mmu-mir-489, mmu-mir-467d, mmu-mir-1902, mmu-mir-1306, mmu-mir-5133,
mmu-mir-467a-5, mmu-mir-8112, mmu-let-7i, mmu-mir-6920, mmu-mir-7053, mmu-mir-3971, mmu-mir-669a-10, mmu-mir-7225, mmu-mir-466b-6, mmu-mir-3569, mmu-mir-365-1, mmu-mir-27b, mmu-mir-1249, mmu-mir-7082, mmu-mir-425, mmu-mir-7031, mmu-mir-139, mmu-mir-669j, mmu-mir-708, mmu-mir-6540, mmu-mir-7019, mmu-mir-693, mmu-mir-96, mmu-mir-20b, mmu-mir-149,
mmu-mir-7063, mmu-mir-6962, mmu-mir-7238, mmu-mir-6916, mmu-mir-7664, mmu-mir-182, mmu-mir-2861, mmu-mir-297c, mmu-mir-7068, mmu-mir-339, mmu-mir-6975, mmu-mir-688, mmu-mir-450a-2, mmu-mir-598, mmu-mir-3103, mmu-mir-3069, mmu-mir-3094, mmu-mir-7006, mmu-let-7g, mmu-mir-669a-5, mmu-mir-21b, mmu-mir-7675, mmu-mir-6953, mmu-mir-1934, mmu-mir-3076,
mmu-let-7d, mmu-mir-6403, mmu-mir-2137, mmu-mir-210, mmu-mir-129-1, mmu-mir-8090, mmu-mir-7651, mmu-mir-9768, mmu-mir-7657, mmu-mir-8093, mmu-mir-6934, mmu-mir-8116, mmu-mir-5106, mmu-mir-7670, mmu-mir-7092, mmu-mir-7049, mmu-mir-664, mmu-mir-8102, mmu-mir-7052, mmu-mir-466f-3, mmu-mir-1968, mmu-mir-7674, mmu-mir-7065, mmu-mir-5621, mmu-mir-6989,
mmu-mir-6932, mmu-mir-3061, mmu-mir-669m-2, mmu-mir-7073, mmu-mir-6900, mmu-mir-1936, mmu-mir-6955, mmu-mir-669g, mmu-mir-1966, mmu-mir-6371, mmu-mir-1933, mmu-mir-450a-1, mmu-mir-1927, mmu-mir-5134, mmu-mir-7047, mmu-mir-5046, mmu-mir-532, mmu-mir-6950, mmu-mir-297b, mmu-mir-7078, mmu-mir-24-2, mmu-mir-7027, mmu-mir-669d-2, mmu-mir-6407, mmu-mir-3473a,
mmu-mir-669a-12, mmu-mir-1224, mmu-mir-3474, mmu-mir-345, mmu-mir-5617, mmu-mir-700, mmu-mir-33, mmu-mir-101b, mmu-mir-3112, mmu-mir-7034, mmu-mir-709, mmu-mir-350, mmu-mir-3101, mmu-mir-669a-3, mmu-mir-5132, mmu-mir-29c, mmu-mir-8104, mmu-mir-5113, mmu-mir-7647, mmu-mir-26b, mmu-mir-873a, mmu-mir-1894, mmu-mir-3077, mmu-mir-7662, mmu-mir-6922,
mmu-mir-669i, mmu-mir-7080, mmu-mir-6937, mmu-mir-7015, mmu-mir-6936, mmu-mir-7227, mmu-mir-694, mmu-mir-3535, mmu-mir-1955, mmu-mir-6394, mmu-mir-362, mmu-mir-466n, mmu-mir-3087, mmu-mir-153, mmu-mir-6998, mmu-mir-125a, mmu-mir-7673, mmu-mir-6516, mmu-mir-676, mmu-mir-6911, mmu-mir-721, mmu-mir-486b, mmu-mir-7666, mmu-mir-106a, mmu-mir-450b,
mmu-mir-7231, mmu-mir-6538, mmu-mir-343, mmu-mir-5618, mmu-mir-3106, mmu-mir-8106, mmu-mir-542, mmu-mir-491, mmu-mir-3084-2, mmu-mir-761, mmu-mir-466h, mmu-mir-7090, mmu-mir-7042, mmu-mir-3067, mmu-mir-338, mmu-mir-669a-4, mmu-mir-32, mmu-mir-185, mmu-mir-297a-2, mmu-mir-504, mmu-mir-7116, mmu-mir-7060, mmu-mir-124-3, mmu-mir-669h, mmu-mir-466p,
mmu-mir-7668, mmu-mir-7056, mmu-mir-669a-8, mmu-mir-351, mmu-mir-148a, mmu-mir-7237, mmu-mir-186, mmu-mir-6387, mmu-mir-1960, mmu-mir-6951, mmu-mir-669a-7, mmu-mir-6928, mmu-mir-7236, mmu-mir-717, mmu-mir-669a-2, mmu-mir-6935, mmu-mir-9-1, mmu-mir-449a, mmu-mir-7055, mmu-mir-152, mmu-mir-7021, mmu-mir-7018, mmu-mir-6970, mmu-let-7a-1, mmu-mir-3097,
mmu-mir-466b-8, mmu-mir-3093, mmu-mir-7667, mmu-mir-467a-8, mmu-mir-760, mmu-mir-467a-2, mmu-mir-466b-3, mmu-mir-24-1, mmu-mir-203, mmu-mir-331, mmu-mir-6897, mmu-mir-501, mmu-mir-7036b, mmu-mir-3473e, mmu-mir-6926, mmu-mir-6968, mmu-mir-7083, mmu-mir-6921, mmu-mir-7041, mmu-mir-7067, mmu-mir-1843a, mmu-mir-3082, mmu-mir-92a-2, mmu-mir-6418, mmu-mir-7037,
mmu-mir-193a, mmu-mir-7017, mmu-mir-1b, mmu-mir-467a-3, mmu-mir-719, mmu-mir-5125, mmu-mir-8118, mmu-mir-7660, mmu-mir-7022, mmu-mir-6943, mmu-mir-6241, mmu-mir-151, mmu-mir-6985, mmu-mir-6945, mmu-mir-706, mmu-let-7e, mmu-mir-5123, mmu-let-7f-2, mmu-mir-1949, mmu-mir-1938, mmu-mir-466c-2, mmu-mir-7081, mmu-let-7b, mmu-mir-7087, mmu-mir-7023,
mmu-mir-181c, mmu-mir-467a-9, mmu-mir-5100, mmu-mir-669a-11, mmu-mir-467a-10, mmu-mir-6963, mmu-mir-346, mmu-mir-7033, mmu-mir-5623, mmu-mir-6974, mmu-mir-128-1, mmu-mir-10b, mmu-mir-6952, mmu-mir-3060, mmu-mir-3058, mmu-mir-7243, mmu-mir-1981, mmu-mir-15b, mmu-mir-686, mmu-mir-140, mmu-mir-3960, mmu-mir-7677, mmu-mir-672, mmu-mir-669a-9, mmu-mir-6899,
mmu-mir-1950, mmu-mir-449b, mmu-mir-322, mmu-mir-5710, mmu-mir-8095, mmu-mir-375, mmu-mir-1982, mmu-mir-6904, mmu-mir-6964, mmu-mir-3109, mmu-mir-3091, mmu-mir-6919, mmu-mir-687, mmu-mir-3062, mmu-mir-7071, mmu-mir-1967, mmu-mir-29b-2, mmu-mir-181d, mmu-mir-5128, mmu-mir-7224, mmu-mir-19b-2, mmu-mir-466q, mmu-mir-297a-3, mmu-mir-669c, mmu-mir-546,
mmu-mir-1192, mmu-mir-1957a, mmu-mir-7026, mmu-mir-1907, mmu-mir-466l, mmu-mir-6931, mmu-let-7f-1, mmu-mir-6956, mmu-mir-7004, mmu-mir-500, mmu-mir-7054, mmu-mir-135b, mmu-mir-1892, mmu-mir-7045, mmu-mir-877, mmu-mir-6374, mmu-mir-6896, mmu-mir-6958, mmu-mir-7650, mmu-mir-669p-1, mmu-mir-5101, mmu-mir-3075, mmu-mir-669d, mmu-mir-551b, mmu-mir-1668,
mmu-mir-592, mmu-mir-218-1, mmu-mir-6971, mmu-mir-7013, mmu-mir-320, mmu-mir-5130, mmu-mir-574, mmu-mir-669l, mmu-mir-8108, mmu-mir-6939, mmu-mir-5131, mmu-mir-193b, mmu-mir-8097, mmu-mir-188, mmu-mir-449c, mmu-mir-7084, mmu-mir-3063, mmu-mir-467a-4, mmu-mir-466g, mmu-mir-467a-7, mmu-mir-6353, mmu-mir-653, mmu-mir-297a-4, mmu-mir-3113, mmu-mir-218-2,
mmu-mir-5616, mmu-mir-669e, mmu-mir-466b-5, mmu-mir-6986, mmu-mir-7044, mmu-mir-7117, mmu-mir-340, mmu-mir-7061, mmu-mir-6977, mmu-mir-6947, mmu-mir-6973b, mmu-mir-103-1, mmu-mir-207, mmu-mir-6399, mmu-mir-6993, mmu-mir-3102, mmu-mir-378a, mmu-mir-335, mmu-mir-763, mmu-mir-6925, mmu-mir-7075, mmu-mir-363, mmu-mir-7a-1, mmu-mir-6541, mmu-mir-3618,
mmu-mir-3081, mmu-mir-5116, mmu-mir-7115, mmu-mir-6942, mmu-mir-7039, mmu-mir-7003, mmu-mir-3099, mmu-mir-7024, mmu-mir-98, mmu-mir-503, mmu-mir-6959, mmu-mir-6909, mmu-mir-1929, mmu-mir-1947, mmu-mir-6335, mmu-mir-6979, mmu-mir-692-1, mmu-mir-219a-2, mmu-mir-7032, mmu-mir-7652, mmu-mir-7672, mmu-mir-466b-1, mmu-mir-678, mmu-mir-669k, mmu-mir-1948,
mmu-mir-505, mmu-mir-34b, mmu-mir-1943, mmu-mir-467b, mmu-mir-6967-1, mmu-mir-23b, mmu-mir-7119, mmu-mir-6914, mmu-mir-99b, mmu-mir-7654, mmu-mir-7020, mmu-mir-6976, mmu-mir-466b-7, mmu-mir-7665, mmu-mir-6392, mmu-mir-466c-3, mmu-mir-669m-1, mmu-mir-6999, mmu-mir-7072, mmu-mir-1190, mmu-mir-6965, mmu-mir-7653, mmu-mir-3064, mmu-mir-5624, mmu-mir-103-2,
mmu-mir-5098, mmu-mir-6984, mmu-mir-23a, mmu-mir-6948, mmu-mir-1962, mmu-mir-8107, mmu-mir-7212, mmu-mir-16-1, mmu-mir-705, mmu-mir-6988, mmu-mir-7005, mmu-mir-6927, mmu-mir-28a, mmu-mir-7000, mmu-mir-6987, mmu-mir-8092, mmu-mir-15a, mmu-mir-7219, mmu-mir-183, mmu-mir-3104, mmu-mir-7658, mmu-mir-7057, mmu-mir-6990, mmu-mir-675, mmu-mir-30c-1,
mmu-mir-7663, mmu-mir-702, mmu-mir-6941, mmu-mir-5709, mmu-mir-219c, mmu-mir-466b-2, mmu-mir-3572, mmu-mir-3473g, mmu-mir-6944, mmu-mir-6996, mmu-mir-669a-6, mmu-mir-669b, mmu-mir-669o, mmu-mir-1954, mmu-mir-324, mmu-mir-3108, mmu-mir-1930, mmu-mir-7655, mmu-mir-8094, mmu-mir-7016, mmu-mir-467e, mmu-mir-101a, mmu-mir-7079, mmu-mir-7226, mmu-mir-7687,
mmu-mir-6997, mmu-mir-3547, mmu-mir-6901, mmu-mir-466o, mmu-mir-652, mmu-mir-467a-1, mmu-mir-30d, mmu-mir-876, mmu-mir-7036a, mmu-mir-7028, mmu-mir-466d, mmu-mir-7069, mmu-mir-6400, mmu-mir-7669, mmu-mir-7074, mmu-mir-6539, mmu-mir-681, mmu-mir-744, mmu-mir-16-2, mmu-mir-6994, mmu-mir-466f-1, mmu-mir-6898, mmu-mir-6967-2, mmu-mir-6991, mmu-mir-6915,
mmu-mir-1958, mmu-mir-3092, mmu-mir-7029, mmu-mir-466b-4, mmu-mir-9-3, mmu-mir-7648, mmu-mir-7030, mmu-mir-7578
